microRNA set: HNF1A
Species: Homo sapiens
Database: miEAA, miRTarBase mature

microRNAs (2):
hsa-miR-15b-5p, hsa-miR-320a-3p
